# neural crest cell migration (GO:0001755)

Organism: Gallus gallus
Source: miEAA, GO Annotations indirect mature

microRNAs (1):
- gga-miR-221-3p
